Disease: pontocerebellar hypoplasia type 14
Species: Xenopus laevis
Database: Alliance of Genome Resources disease annotations
Description: A pontocerebellar hypoplasia characterized by congenital onset of progressive microcephaly, poor or absent psychomotor development, and severely impaired intellectual development that has material basis in homozygous or compound heterozygous mutation in the PPIL1 gene on chromosome 6p21.2.
Identifier: DOID:0112325
Synonyms: PCH14
Parent terms: is a autosomal recessive disease; is a pontocerebellar hypoplasia
Evidence codes: IEA electronic annotation

Associated genes (1):
- ppil1.L (peptidylprolyl isomerase like 1 L homeolog): implicated via orthology, IEA based on PPIL1 (Hsa)
